Organism: Danio rerio
Source: Alliance of Genome Resources disease annotations
Evidence codes: IEA electronic annotation

Associated genes (1):
- mybpc3 (myosin binding protein C3): implicated via orthology, IEA based on MYBPC3 (Hsa)

Disease: dilated cardiomyopathy 1MM
A dilated cardiomyopathy that has material basis in heterozygous mutation in the MYBPC3 gene on chromosome 11p11.
Identifier: DOID:0081158
Synonyms: CMD1MM; Left Ventricular Noncompaction 10; LVNC10
Parent terms: is a autosomal dominant disease; is a Dilated Cardiomyopathy with Left Ventricular Noncompaction
